Organism: Homo sapiens
Source: miEAA, NPInter mature

microRNAs (70):
hsa-miR-1179 hsa-miR-126-3p hsa-miR-1266-5p hsa-miR-1271-5p hsa-miR-129-2-3p hsa-miR-1323 hsa-miR-137-3p hsa-miR-138-2-3p hsa-miR-140-3p hsa-miR-155-3p hsa-miR-16-2-3p hsa-miR-182-3p hsa-miR-192-3p hsa-miR-195-3p hsa-miR-199b-3p hsa-miR-19a-3p hsa-miR-19b-1-5p hsa-miR-19b-2-5p hsa-miR-202-3p hsa-miR-2053 hsa-miR-2054 hsa-miR-2116-3p hsa-miR-26a-1-3p hsa-miR-26a-2-3p hsa-miR-29a-3p
hsa-miR-302a-3p hsa-miR-30a-3p hsa-miR-30b-3p hsa-miR-30c-1-3p hsa-miR-30d-3p hsa-miR-30e-3p hsa-miR-3127-5p hsa-miR-3128 hsa-miR-3143 hsa-miR-3145-3p hsa-miR-3146 hsa-miR-3152-3p hsa-miR-32-3p hsa-miR-335-3p hsa-miR-337-3p hsa-miR-371a-3p hsa-miR-384 hsa-miR-4255 hsa-miR-4263 hsa-miR-4275 hsa-miR-4282 hsa-miR-4310 hsa-miR-449c-3p hsa-miR-494-3p hsa-miR-513a-3p
hsa-miR-543 hsa-miR-548a-3p hsa-miR-548e-3p hsa-miR-548f-3p hsa-miR-548o-3p hsa-miR-548p hsa-miR-556-3p hsa-miR-562 hsa-miR-569 hsa-miR-572 hsa-miR-576-3p hsa-miR-610 hsa-miR-621 hsa-miR-630 hsa-miR-642a-5p hsa-miR-656-3p hsa-miR-889-3p hsa-miR-92a-1-5p hsa-miR-944 hsa-miR-96-3p

microRNA set: DYNLT3
